cell development
Macaca mulatta, Gene Ontology annotations

The cellular developmental process in which a specific cell progresses from an immature to a mature state. Cell development start once cell commitment has taken place.

Identifier: GO:0048468
Parent terms: is a anatomical structure development; is a cellular developmental process; part of cell differentiation
Child terms with annotated genes: chondrocyte development (7); epithelial cell development (80); osteoblast development (5); corneocyte development (2); germ cell development (206); programmed cell death involved in cell development (1); mesenchymal cell development (6); glial cell development (58); hemopoiesis (333); eosinophil differentiation (4); cell maturation (72); developmental cell growth (39); myoblast development (1); neuron development (478); stem cell development (33); muscle cell development (98); cardiac cell development (29); chorionic trophoblast cell development (1); establishment of blood-brain barrier (3); pigment cell development (1); renal interstitial fibroblast development (2); mesangial cell development (3); bone cell development (4); establishment of blood-retinal barrier (1)
Aspect: biological process
Further genes annotated only to more specific terms: 1202
Evidence codes: IBA biological aspect of ancestor; IEA electronic annotation

Genes annotated directly (1):
- YY1 (YY1 transcription factor): involved in, IBA; IEA

Genes annotated directly: involved in, IEA (19):
BLK, BMP7, CFH, ERBB2, EZH2, FARP2, FYN, INHBA, ITGB1, MECP2, MEGF10, MET, NOTCH4, PROX1, SHH, SMC2, SMC4, SVEP1, TREM2

Genes annotated directly: involved in, IBA (11):
- MKX (mohawk homeobox)
- ZFP42 (ZFP42 zinc finger protein)
- IRX4 (iroquois homeobox 4)
- IRX1 (iroquois homeobox 1)
- IRX3 (iroquois homeobox 3)
- AXIN2 (axin 2)
- IRX6 (iroquois homeobox 6)
- IRX2 (iroquois homeobox 2)
- IRX5 (iroquois homeobox 5)
- MBTPS2 (membrane bound transcription factor peptidase, site 2)
- AXIN1 (axin 1)
